RDH12
Homo sapiens, Harmonizome dataset Pathway Commons Protein-Protein Interactions

retinol dehydrogenase 12 (all-trans/9-cis/11-cis). The protein encoded by this gene is an NADPH-dependent retinal reductase whose highest activity is toward 9-cis and all-trans-retinol. The encoded enzyme also plays a role in the metabolism of short-chain aldehydes but does not exhibit steroid dehydrogenase activity. Defects in this gene are a cause of Leber congenital amaurosis type 3 (LCA3). [provided by RefSeq, Jul 2008] (NCBI Entrez Gene Database, 145226)

Link: http://www.ncbi.nlm.nih.gov/gene/145226
Set type: interacting protein
Association: protein-protein associations from low-throughput or high-throughput protein-protein interaction data
Measurement: association by data aggregation

Genes (5):
- ANXA8 (annexin A8)
- BUB1 (BUB1 mitotic checkpoint serine/threonine kinase)
- MAP1LC3A (microtubule associated protein 1 light chain 3 alpha)
- UBA52 (ubiquitin A-52 residue ribosomal protein fusion product 1)
- UBC (ubiquitin C)
